Liver Degeneration MP:0003103
Mus musculus, Enrichr library MGI Mammalian Phenotype Level 4 2024

Set type: genes associated with a phenotype
Resource: http://www.informatics.jax.org/

Genes (27):
Adamts3, Ces1g, Dph1, Efemp1, Ercc1, Gnmt, Ikbkb, Il6, Lrp1, Nadk2, Nr1h3, Nr1h4, Pex7, Phyh, Proc, Rb1cc1, Rela, Rigi, Serpinc1, Slc30a10, Socs1, Spta1, Srsf10, Tbk1, Tiparp,
Txnip, Wwox
